Organism: Rattus norvegicus
Source: Gene Ontology annotations
Aspect: cellular component
Further genes annotated only to more specific terms: 354
Evidence codes: IEA electronic annotation

Genes annotated directly: part of, IEA (18):
Rps24l7, Rps24, Rpl23al2, Rps24-ps18, Rpl23al8, Rpl23al7, Mrpl23, Rps24l3, Rpl23a, Rpl23al1, Rpl23al9, Rpl15l3, Rps24-ps17, Rpl23al4, Rps24-ps19, Rpl15l1, Rpl23al6, Rpl15

GO term: ribosomal subunit
Either of the two subunits of a ribosome: the ribosomal large subunit or the ribosomal small subunit.
Identifier: GO:0044391
Parent terms: is a ribonucleoprotein complex; part of ribosome
Child terms with annotated genes: large ribosomal subunit (247); small ribosomal subunit (133)
